angiokeratoma
Homo sapiens, Rat Genome Database disease ontology annotations

A vascular, horny neoplasm of the skin characterized by TELANGIECTASIS and secondary epithelial changes including acanthosis and hyperkeratosis.

Identifier: DOID:479
Synonyms: angiokeratoma of skin; Angiokeratomas; cutaneous angiokeratoma; skin angiokeratoma
Parent terms: is a skin hemangioma; is a Vascular Tissue Neoplasms
Evidence codes: EXP inferred from experiment; IAGP association of genotype and phenotype

Genes annotated directly (4):
- GLA (galactosidase alpha): EXP from CTD PMID:19925601
- ILDR1 (immunoglobulin like domain containing receptor 1): IAGP from ClinVar PMID:24033266
- RAB5C (RAB5C, member RAS oncogene family): IAGP from ClinVar PMID:25741868
- NAGA (alpha-N-acetylgalactosaminidase): IAGP PMID:8040340
